Relations of Homo sapiens CAMSAP1 in MSigDB transcription factor motif sets, through Pathway Commons

CAMSAP1 has its expression controlled by AR; MEIS1; NFE2L1.